Relations of Saccharomyces cerevisiae CCL1 in curated interaction databases, through Pathway Commons

CCL1 interacts with CCR4 (BioGRID) [PMID 29158339]; CCT3 (IntAct) [PMID 19536198]; CCT4 (IntAct) [PMID 19536198]; CCT7 (IntAct) [PMID 19536198]; NAB2 (BioGRID) [PMID 19840948]; PAB1 (IntAct) [PMID 16429126]; RPL10 (IntAct) [PMID 16429126]; RPL13A (IntAct) [PMID 16429126]; RPL27A (IntAct) [PMID 16429126]; RPL28 (IntAct) [PMID 16429126]; RPL3 (IntAct) [PMID 16429126]; RPL30 (IntAct) [PMID 16429126]; RPL35A (IntAct) [PMID 16429126]; RPL36A (IntAct) [PMID 16429126]; RPL7A (IntAct) [PMID 16429126]; RPS17B (IntAct) [PMID 16429126]; SSA1 (IntAct) [PMID 19536198]; SSA2 (IntAct/BioGRID) [PMID 16429126, 19536198].